# mesothelial cell, large intestine

Organism: Homo sapiens
Source: Human Reference Atlas ASCT+B tables
Organ: large intestine

Gene markers (3):
calretinin, keratin 8, keratin 18

Protein markers (3):
calretinin, keratin 18, keratin 8

Located in: serosa
